GO term: 2-deoxyglucose-6-phosphatase activity
Species: Saccharomyces cerevisiae S288C
Database: Gene Ontology annotations
Description: Catalysis of the reaction: 2-deoxy-D-glucose-6-phosphate + H2O = 2-deoxy-D-glucose + phosphate.
Identifier: GO:0003850
Parent terms: is a sugar-phosphatase activity
Aspect: molecular function
Evidence codes: IBA biological aspect of ancestor; IDA direct assay; IEA electronic annotation

Genes annotated directly (2):
- DOG1 (2-deoxyglucose-6-phosphatase): enables, IDA PMID:8553694; IEA; IBA
- DOG2 (2-deoxyglucose-6-phosphatase): enables, IDA PMID:8553694; IEA; IBA
